GO term: uridine biosynthetic process
Species: Aspergillus nidulans FGSC A4
Database: Gene Ontology annotations
Description: The chemical reactions and pathways resulting in the formation of uridine, uracil riboside, a ribonucleoside very widely distributed but occurring almost entirely as phosphoric esters in ribonucleotides and ribonucleic acids.
Identifier: GO:0046109
Synonyms: uridine anabolism; uridine biosynthesis; uridine formation; uridine synthesis
Parent terms: is a uridine metabolic process; is a pyrimidine ribonucleoside biosynthetic process
Aspect: biological process
Evidence codes: IBA biological aspect of ancestor

Genes annotated directly (1):
- ANIA_11146 (cytidine deaminase): involved in, IBA
